acute necrotizing pancreatitis
Homo sapiens, Rat Genome Database disease ontology annotations

An acute pancreatitis that is characterized by one or more areas of necrosis in the pancreas with varying degree of involvement of the surrounding tissues or organ systems.

Identifier: DOID:0080998
Synonyms: necrotizing pancreatitis
Parent terms: is a acute pancreatitis
Evidence codes: EXP inferred from experiment; IDA direct assay; IEP expression pattern; ISO sequence orthology

Genes annotated directly (38):
- ADCYAP1 (adenylate cyclase activating polypeptide 1): ISO PMID:15702783
- ARG1 (arginase 1): ISO PMID:20697209
- BECN1 (beclin 1): ISO PMID:21926933
- BIRC5 (baculoviral IAP repeat containing 5): ISO PMID:12604914
- BTG2 (BTG anti-proliferation factor 2): ISO PMID:9712737
- C5 (complement C5): ISO PMID:11292607
- C5AR1 (complement C5a receptor 1): ISO PMID:11292607
- CALCA (calcitonin related polypeptide alpha): resistance, ISO PMID:19684430
- CASP3 (caspase 3): ISO PMID:18288275
- CCL2 (C-C motif chemokine ligand 2): severity, ISO PMID:18642776 | treatment, ISO PMID:19050604
- CD46 (CD46 molecule): severity, ISO PMID:16425382
- CD59 (CD59 molecule (CD59 blood group)): severity, ISO PMID:16425382
- CTSB (cathepsin B): ISO PMID:17723883
- CXCL1 (C-X-C motif chemokine ligand 1): ISO PMID:19818401
- CXCL2 (C-X-C motif chemokine ligand 2): severity, ISO PMID:18642776
- EXTL3 (exostosin like glycosyltransferase 3): EXP from CTD PMID:16874863
- ICAM1 (intercellular adhesion molecule 1): ISO PMID:20950211
- IL17A (interleukin 17A): ISO PMID:22990529
- IL1B (interleukin 1 beta): ISO PMID:22964727
- IL1RN (interleukin 1 receptor antagonist): IDA PMID:7736749
- IL6 (interleukin 6): ISO PMID:19050604 | treatment, ISO PMID:11780340
- MIF (macrophage migration inhibitory factor): ISO PMID:12612911
- MMP2 (matrix metallopeptidase 2): ISO PMID:11590325
- NFKBIA (NFKB inhibitor alpha): treatment, ISO PMID:19174608
- NOS1 (nitric oxide synthase 1): treatment, ISO PMID:23300603
- NOS2 (nitric oxide synthase 2): ISO PMID:15257108
- PDX1 (pancreatic and duodenal homeobox 1): ISO PMID:12210084
- PTHLH (parathyroid hormone like hormone): EXP from CTD PMID:25035110
- REG1A (regenerating family member 1 alpha): EXP from CTD PMID:16874863
- RELA (RELA proto-oncogene, NF-kB subunit): ISO PMID:18241655
- SELP (selectin P): ISO PMID:19451746
- SERPINE1 (serpin family E member 1): ISO PMID:17446839 | disease progression, IEP PMID:15257107
- SERPINF2 (serpin family F member 2): ISO PMID:10423332
- TACR1 (tachykinin receptor 1): ISO PMID:12857498
- TBXAS1 (thromboxane A synthase 1): ISO PMID:9700944
- TLR2 (toll like receptor 2): ISO PMID:16524509
- TLR4 (toll like receptor 4): ISO PMID:16524509
- TLR9 (toll like receptor 9): ISO PMID:18376319
